Organism: Sus scrofa
Source: Gene Ontology annotations
Aspect: molecular function
Evidence codes: IEA electronic annotation

Genes annotated directly (1):
- ALDH1A1: enables, IEA

GO term: 3-deoxyglucosone dehydrogenase (NAD+) activity
Catalysis of the reaction: 3-deoxyglucosone + H2O + NAD+ = 2-dehydro-3-deoxy-D-gluconate + 2 H+ + NADH.
Identifier: GO:0106373
Parent terms: is a aldehyde dehydrogenase (NAD+) activity
